Organism: Drosophila melanogaster
Source: FlyEnrichr library GO Biological Process 2018
Set type: genes annotated to a Gene Ontology biological process

Genes (26):
blot CG10804 CG13793 CG13794 CG13795 CG13796 CG15279 CG1698 CG31904 CG33296 CG43066 CG4476 CG8850 DAT Gat GlyT ine List NAAT1 NaCP60E Ncc69 Ndae1 NKCC Ntl para
SerT

Gene list: sodium ion transmembrane transport (GO:0035725)
